Gene set: SK-UT-1
Species: Homo sapiens
Database: Enrichr library DepMap CRISPR GeneDependency CellLines 2023
Set type: genes whose CRISPR knockout reduces the fitness of a cancer cell line
Resource: https://depmap.org/

Genes (468):
MRPS18B, BLTP2, PLEKHM1, COX5B, DNLZ, KRT34, SPTSSA, CYC1, CFDP1, BMF, ITGAV, PRORP, TADA2A, SLC20A1, C1QTNF4, H4C3, GON7, AKT1, RARS2, EGR2, EGR4, SPCS1, SUZ12, AARS2, MCMBP,
MRPL24, MTF1, CBLC, DPH2, NFU1, GLI1, MRPL44, CEP97, CUL2, DNAH2, FARS2, LMNA, NOA1, AP1G2, SLC25A38, NSMCE1, SLC35B2, NIPBL, ATP23, CLK2, RIF1, ZNF428, DPY30, MYO18A, ITM2B,
KDSR, TJP1, MRPL46, PCDHGC3, INPP4A, GSDMB, MARCHF9, NDUFA6, TYRO3, RNF181, ZNF236, MRPS26, GATAD2A, OR4N2, DARS2, PC, RABL2A, HSD17B10, UBIAD1, CAMK2G, MRPL9, CYP27B1, CYB561D1, LAP3, RBM12,
DIDO1, CA11, TEN1, RASA4, DIAPH3, POLR3D, GID4, CEP131, PRKRIP1, JMJD6, NDUFA8, NAF1, EMC1, NSUN4, CCDC51, THEM5, ARPP19, GCN1, POC1A, UQCC2, MRPL58, PHF12, RFX5, CTAGE9, TLCD1,
VPS29, HNRNPA0, RAC3, MPP3, CEBPD, GPAT2, GOLGA8M, CCDC184, OR6C6, SLC4A1AP, ZAR1, MT2A, RSAD1, METTL23, MRPS17, MT1X, DHX30, CHD8, EARS2, DNPH1, NFKBIE, HECTD3, SCRN2, WAC, SGCA,
SERF2, RNF168, MEIOC, KMT2B, CKS2, GGCX, GOLGA8N, REV3L, LENG1, VMA21, MGAT2, LMTK1, UQCRQ, CCDC142, LRRC73, LAMTOR4, SH2D2A, ZNF273, NXT1, LRRC38, PLA2G4D, UBA6, EHMT2, PRDX2, UQCC3,
DNAJA1, SAP130, KNTC1, IGFBP3, DRAP1, TJAP1, GOT2, EPOP, CLPB, METTL1, SACK1C, TOX4, CACNB3, PTP4A1, OVCA2, PCNX3, HMGN1, MRPL48, TEDC2, CDC42EP2, BIRC6, ERAL1, ZFC3H1, CNTNAP1, C17orf58,
C12orf56, EP300, PGPEP1, C1QTNF5, SLC38A2, TSC22D2, LDB1, MED10, QRSL1, PRPF39, FANCE, KAT7, LACTB, PGBDF, TRNAU1AP, INHBE, RSPH9, EEFSEC, STN1, ATP5MG, ACD, GPBP1L1, BARD1, SMIM3, HAP1,
RHOG, LIAS, UCHL5, KDM8, VPS36, EMC4, LAGE3, CTXN1, NMNAT1, DLST, RHOF, NAA30, FERMT2, TM7SF2, MRPL18, CD276, TAFAZZIN, TSSK6, MRPS25, KCNK7, SIT1, PDCD6IP, MBTD1, BRCA1, PDE12,
ZBTB45, PTTG1, COX11, PIK3CA, RBM18, LDHD, RRAD, TMX2, PRCC, APRT, STEEP1, ZNF750, ATP5MC1, MEMO1, GATC, EEF1AKMT3, KLF16, AURKAIP1, EIF2AK4, FAAP100, PPIH, BCAP31, MRPL16, RBSN, SNAP29,
FLII, PDCL, COA3, PPP1R3E, MRPL19, HIGD2A, HLCS, GLRX5, PTCD1, KLHL35, PAGR1, H2AC25, MICOS13, MGRN1, ELOF1, TMEM230, RNF40, CIT, CXXC1, FNDC10, FAAP20, RPS6KA4, CITED4, ATP5PF, BRD2,
SLC71A2, MRPS35, SRRM2, DDX39A, SELENOW, TAC4, ARID2, CDC25A, PRKACA, ABCD4, ZNHIT1, NDUFAF7, F2, HSD3B1, CIDEB, PRR7, IGDCC4, MAP6, STAMBP, METTL17, PRKAR1A, TMEM167A, RELA, TIMM8A, OST4,
FAM168A, C19orf44, CLCC1, TSFM, PDS5A, RCC1L, BLTP3A, CASC3, CCDC12, PGLYRP1, MYCBPAP, RRAS2, PHF21A, KRTAP4-3, PYURF, NUDT16L1, RFXANK, SEPTIN2, MRPS28, MYG1, GON4L, RDH5, MRPL28, COXFA4L2, MRPL23,
PRRC2A, PPA2, TAF13, MRPL17, NDUFS3, HOXD11, ATP5ME, HARS2, WRN, TRMT6, DDN, INS, TRIM46, MIPEP, OSER1, TXN2, TACC3, LLPH, NDUFA1, SCNM1, PNISR, TPM3, SOWAHC, SACS, ENO1,
DOLPP1, NDUFS2, ZFP36L1, SNAI2, EPN3, ZFR, TLN1, ITGB1, TXNRD1, COQ5, SMG8, MTIF2, ANKRD39, POLG2, INTS10, MRPS31, HIPK1, CHRM4, OR1D5, YPEL1, HOXD13, ATP1B3, XRCC4, PSTK, RUNX2,
DENND4B, APEX2, NASP, KEAP1, POU2F1, SLC25A19, RASL10A, ZC3H13, SUGP2, SMIM7, GOLGA6B, MRPL51, ISYNA1, RPUSD4, MRPL14, MT1G, SSX5, NDUFB4, TOR2A, TMSB10, EIF5B, TMEM242, MRPS7, SLC30A9, HAPLN4,
RNF212B, VOPP1, GPATCH1, EXT2, DERL2, TEKT4, PEX11B, E2F3, C1QBP, RRP36, AGAP2, DPH6, CARM1, CYB561, HDAC1, YIPF3, MRPS9, CCDC9, KRTAP9-6, PARS2, CCNL2, PTK2, SNRNP48, MZT2A, ASNS,
HECTD1, ELMO2, COQ2, HNRNPA2B1, MRPL12, TECR, MRPL47, YJEFN3, MAP3K11, ITGB5, SELENOH, CORO6, UBE2O, NISCH, GTSE1, AP3B1, MTFMT, AMFR, DYRK1A, H1-2, HAPLN2, PKN2, STARD7, FANCM, CEP85,
ZZEF1, PHC1, MRPS18C, NSRP1, BAZ1B, MEX3A, TUFM, COA5, SVBP, NDUFA13, PRUNE1, DDX1, MICOS10, TIMMDC1, MYBL2, FBXO11, CCDC14, FSCN2
